# GOBP_RECEPTOR_METABOLIC_PROCESS

Organism: Mus musculus
Source: MSigDB 2026.2.Mm, GO biological process

receptor metabolic process

Members (102):
Abca2, Ache, Agtr1a, Als2, Anxa2, Ap1ar, Apoe, Arap1, Arfgef2, Atp6v0a2, Atp6v0b, Atp6v0c, Atp6v0d1, Atp6v0e, Atp6v1a, Atp6v1c1, Atp6v1d, Atp6v1f, Atp6v1g1, Atp6v1h, Becn1, Becn2, Caly, Caml, Capn1,
Cdk5, Chmp5, Ctsd, Dab2, Dtx3l, Ece1, Ehd3, Eps15, Furin, Fut8, Git1, Gprasp1, Gria1, Gria2, Gria3, Grin2a, Hamp, Hamp2, Ide, Inpp5f, Itch, Kif16b, Lamtor1, Laptm5, Ldlr,
Lgmn, Lmtk2, Mtmr2, Mvb12a, Mylip, Nedd4, Nedd4l, Nsf, Nsg1, Nsg2, Optn, Pcsk5, Pcsk9, Pex1, Pex10, Pex12, Pex13, Pex14, Pex2, Pex26, Pex5, Pex6, Pheta1, Pheta2, Pik3r4,
Popdc1, Psen1, Psen2, Ptpn1, Ptpn2, Rab11b, Rab29, Ramp3, Rep15, Rnf43, Scrib, Sh3glb1, Smurf1, Snca, Snx16, Snx17, Snx25, Snx27, Snx31, Sorl1, Tbc1d16, Tgfb1, Trat1, Usp9x, Uvrag,
Vamp3, Znrf3

Exact source: GO:0043112
